Organism: Mus musculus
Source: Alliance of Genome Resources disease annotations
Evidence codes: IEA electronic annotation

Associated genes (8):
- Aspa (aspartoacylase): implicated via orthology, IEA based on Aspa (Rno)
- Drd3 (dopamine receptor D3): implicated via orthology, IEA based on DRD3 (Hsa), Drd3 (Rno)
- Fus (fused in sarcoma): implicated via orthology, IEA based on FUS (Hsa)
- Hcn1 (hyperpolarization activated cyclic nucleotide gated potassium channel 1): implicated via orthology, IEA based on Hcn1 (Rno)
- Hnmt (histamine N-methyltransferase): implicated via orthology, IEA based on HNMT (Hsa)
- Kcnn2 (potassium intermediate/small conductance calcium-activated channel, subfamily N, member 2): implicated via orthology, IEA based on Kcnn2 (Rno)
- Kcns2 (K+ voltage-gated channel, subfamily S, 2): implicated via orthology, IEA based on KCNS2 (Hsa)
- Mapt (microtubule-associated protein tau): implicated via orthology, IEA based on MAPT (Hsa)

Further genes annotated to more specific terms (1):
Tenm4

Disease: essential tremor
A movement disorder that causes involuntary tremors, especially in the hands. It occurs alone without other neurological signs and symptoms.
Identifier: DOID:4990
Synonyms: benign essential tremor; benign essential tremors; essential tremors; familial tremor; familial tremors; hereditary essential tremor
Parent terms: is a Tremor
Child terms with annotated genes: essential tremor 1 (1); essential tremor 4 (1); essential tremor 5 (1)
